utilization of nitrogen source: abnormal (2-aminoadipic acid)
Saccharomyces cerevisiae S288C, Saccharomyces Genome Database phenotype annotations

Parent terms: is a utilization of nitrogen source: abnormal

Genes whose perturbation gives this phenotype (2):
- LYS2 (L-aminoadipate-semialdehyde dehydrogenase): reduction of function, classical genetics, mutant can utilize alpha-aminoadipate as a primary source of nitrogen, while wild type cannot PMID:3921525
- LYS5 (holo-): reduction of function, classical genetics, mutant can utilize alpha-aminoadipate as a primary source of nitrogen, while wild type cannot PMID:3921525
